HORMAD2 (Homo sapiens): relations recorded in curated interaction databases

HORMAD2 interacts with AFDN (BioGRID) [PMID 33961781]; AVL9 (BioGRID) [PMID 33961781]; CCNY (BioGRID) [PMID 33961781]; CCNYL1 (BioGRID) [PMID 33961781]; COPE (BioGRID) [PMID 33961781]; ESR2 (BioGRID) [PMID 29509190]; GAP43 (BioGRID) [PMID 33961781]; H2AC20 (BioGRID) [PMID 33961781]; HIC2 (BioGRID) [PMID 33961781]; KDM2A (BioGRID) [PMID 33961781]; KIF2C (BioGRID) [PMID 33961781]; MCM8 (BioGRID) [PMID 33961781]; MCM9 (BioGRID) [PMID 33961781]; NRN1 (BioGRID) [PMID 33961781]; NSD2 (IntAct/BioGRID) [PMID 32296183]; PDLIM1 (BioGRID) [PMID 33961781]; SIRT2 (BioGRID) [PMID 33961781]; STUB1 (BioGRID) [PMID 33961781]; SYCP2 (BioGRID) [PMID 30657449]; TADA2A (BioGRID) [PMID 33961781]; TBL1X (BioGRID) [PMID 33961781]; TRIM24 (BioGRID) [PMID 33961781]; WASH3P (BioGRID) [PMID 33961781]; WASH6P (BioGRID) [PMID 33961781]; WASHC2C (BioGRID) [PMID 33961781].
HORMAD2 interacts with WASHC3 (BioGRID) [PMID 33961781]; WASHC4 (BioGRID) [PMID 33961781]; WASHC5 (BioGRID) [PMID 33961781].